Organism: Homo sapiens
Source: Harmonizome dataset PFOCR Pathway Figure Associations 2023
Set type: pathway

Genes (8):
CDH1, EGF, EGFR, FOSL1, GRB2, TRPS1, ZEB1, ZEB2

Gene list: PMC3238182__F1
Involvement of miR-221/222 as downstream effectors of the EGFR-RAS-RAF-MEK pathway in progression of metastatic transformation of breast cancer tumors (Pathway Figure Optical Character Recognition, )
Study: PMC3238182
Link: https://pfocr.wikipathways.org/figures/PMC3238182__F1.html
